Organism: Homo sapiens
Source: Probes & Drugs

Targets (4):
- BTK (Bruton tyrosine kinase): biochemical pActivity 8.88
- EGFR (epidermal growth factor receptor): biochemical pActivity 7.35
- ITK (IL2 inducible T cell kinase): biochemical pActivity 5.71
- LCK (LCK proto-oncogene, Src family tyrosine kinase): biochemical pActivity 9.06

Compound: PD174483
